# regulation of secretion by cell

Organism: Homo sapiens
Source: Harmonizome dataset GO Biological Process Annotations 2025
Set type: biological process
Association: gene-biological process associations from curated gene annotations
Measurement: association by literature curation

Any process that modulates the frequency, rate or extent of secretion by cell. (Gene Ontology, GO_1903530)

Genes (52):
- SCG5 (secretogranin V)
- LGI3 (leucine rich repeat LGI family member 3)
- NSF (N-ethylmaleimide sensitive factor, vesicle fusing ATPase)
- STXBP5 (syntaxin binding protein 5)
- SIRT6 (sirtuin 6)
- DNAJC1 (DnaJ heat shock protein family (Hsp40) member C1)
- VAMP8 (vesicle associated membrane protein 8)
- RIMS1 (regulating synaptic membrane exocytosis 1)
- RIMS2 (regulating synaptic membrane exocytosis 2)
- TSPOAP1 (TSPO associated protein 1)
- RAB26 (RAB26, member RAS oncogene family)
- INS (insulin)
- SYT1 (synaptotagmin 1)
- RIC1 (RIC1 partner of RAB6A GEF complex)
- FER1L5 (fer-1 like family member 5)
- MCTP2 (multiple C2 and transmembrane domain containing 2)
- P3H1 (prolyl 3-hydroxylase 1)
- MYOF (myoferlin)
- ANXA1 (annexin A1)
- CHRNB4 (cholinergic receptor nicotinic beta 4 subunit)
- RAB37 (RAB37, member RAS oncogene family)
- RALA (RAS like proto-oncogene A)
- SEPTIN1 (septin 1)
- FMR1 (fragile X messenger ribonucleoprotein 1)
- ARFIP1 (ARF interacting protein 1)
- CPLX2 (complexin 2)
- VAMP2 (vesicle associated membrane protein 2)
- CCKAR (cholecystokinin A receptor)
- RHBDF2 (rhomboid 5 homolog 2)
- STX4 (syntaxin 4)
- SEPTIN4 (septin 4)
- SEPTIN5 (septin 5)
- OTOF (otoferlin)
- MEF2C (myocyte enhancer factor 2C)
- RAB21 (RAB21, member RAS oncogene family)
- RAB33B (RAB33B, member RAS oncogene family)
- TPCN2 (two pore segment channel 2)
- CPLANE2 (ciliogenesis and planar polarity effector complex subunit 2)
- CPLX1 (complexin 1)
- KCNMB4 (potassium calcium-activated channel subfamily M regulatory beta subunit 4)
- HTR1A (5-hydroxytryptamine receptor 1A)
- DYSF (dysferlin)
- VAMP3 (vesicle associated membrane protein 3)
- RHBDF1 (rhomboid 5 homolog 1)
- HAP1 (huntingtin associated protein 1)
- CAMK2A (calcium/calmodulin dependent protein kinase II alpha)
- MCTP1 (multiple C2 and transmembrane domain containing 1)
- SYN1 (synapsin I)
- SNCAIP (synuclein alpha interacting protein)
- HCRT (hypocretin neuropeptide precursor)
- CASK (calcium/calmodulin dependent serine protein kinase)
- SAA2 (serum amyloid A2)

Link: http://amigo.geneontology.org/amigo/term/GO:1903530
